Set: Plasma cell:Undefined
Species: Homo sapiens
Database: Enrichr library CellMarker Augmented 2021
Set type: marker genes of a cell type
Resource: http://biocc.hrbmu.edu.cn/CellMarker/

Genes (14):
- PECAM1 (platelet and endothelial cell adhesion molecule 1)
- CD81 (CD81 molecule)
- CD38 (CD38 molecule)
- CD27 (CD27 molecule)
- CD19 (CD19 molecule)
- CD9 (CD9 molecule)
- TNFSF4 (TNF superfamily member 4)
- SDC1 (syndecan 1)
- IRF4 (interferon regulatory factor 4)
- XBP1 (X-box binding protein 1)
- CXCR4 (C-X-C motif chemokine receptor 4)
- TNFRSF17 (TNF receptor superfamily member 17)
- PRDM1 (PR/SET domain 1)
- MS4A1 (membrane spanning 4-domains A1)
